cerebellar ataxia, impaired intellectual development, and dysequilibrium syndrome 4
Caenorhabditis elegans, Alliance of Genome Resources disease annotations

A cerebellar ataxia, impaired intellectual development, and dysequilibrium syndrome that has material basis in homozygous or compound heterozygous mutation in the ATP8A2 gene on chromosome 13q12.13.

Identifier: DOID:0070559
Synonyms: ATP8A2-RELATED CONDITION; CAMRQ4; CAMRQ syndrome 4; cerebellar ataxia and mental retardation with or without quadrupedal locomotion 4; CEREBELLAR ATAXIA, INTELLECTUAL DISABILITY, AND DYSEQUILIBRIUM SYNDROME 4; cerebellar ataxia, mental retardation, and disequilibrium syndrome 4
Parent terms: is a cerebellar ataxia, impaired intellectual development, and dysequilibrium syndrome
Evidence codes: IEA electronic annotation

Associated genes (1):
- tat-1 (Phospholipid-transporting ATPase tat-1): implicated via orthology, IEA based on ATP8A2 (Hsa)
